regulation of steroid metabolic process
Homo sapiens, Gene Ontology annotations

Any process that modulates the frequency, rate or extent of the chemical reactions and pathways involving steroids.

Identifier: GO:0019218
Synonyms: regulation of steroid metabolism
Parent terms: is a regulation of lipid metabolic process
Regulates: regulates steroid metabolic process
Child terms with annotated genes: regulation of glucocorticoid metabolic process (12); regulation of aldosterone metabolic process (8); negative regulation of steroid metabolic process (34); positive regulation of steroid metabolic process (39); regulation of steroid biosynthetic process (79); regulation of cholesterol metabolic process (53)
Aspect: biological process
Evidence codes: IDA direct assay; IEA electronic annotation; ISS sequence or structural similarity

Genes annotated directly (3):
- ABCA2 (ATP binding cassette subfamily A member 2): acts upstream of, IDA (occurs in neuron) PMID:24201375
- RORA (RAR related orphan receptor A): involved in, ISS; IEA
- RORC (RAR related orphan receptor C): involved in, ISS

Further genes annotated to more specific terms (100):
- ABCG1 (ATP binding cassette subfamily G member 1)
- ABCG4 (ATP binding cassette subfamily G member 4)
- ACADL (acyl-CoA dehydrogenase long chain)
- ACADVL (acyl-CoA dehydrogenase very long chain)
- ADM (adrenomedullin)
- AGT (angiotensinogen)
- AGTR1 (angiotensin II receptor type 1)
- AKR1C3 (aldo-keto reductase family 1 member C3)
- APOA1 (apolipoprotein A1)
- APOE (apolipoprotein E)
- AQP8 (aquaporin 8)
- ARV1 (ARV1 fatty acid homeostasis modulator)
- ASAH1 (N-acylsphingosine amidohydrolase 1)
- BGLAP (bone gamma-carboxyglutamate protein)
- BMP2 (bone morphogenetic protein 2)
- BMP5 (bone morphogenetic protein 5)
- BMP6 (bone morphogenetic protein 6)
- CES1 (carboxylesterase 1)
- CGA (glycoprotein hormones, alpha polypeptide)
- CH25H (cholesterol 25-hydroxylase)
- CHLSN (cholesin)
- CLCN2 (chloride voltage-gated channel 2)
- CREB1 (cAMP responsive element binding protein 1)
- CYP7A1 (cytochrome P450 family 7 subfamily A member 1)
- DAB2 (DAB adaptor protein 2)
- DGAT2 (diacylglycerol O-acyltransferase 2)
- DGKQ (diacylglycerol kinase theta)
- DKK3 (dickkopf Wnt signaling pathway inhibitor 3)
- DKKL1 (dickkopf like acrosomal protein 1)
- EGR1 (early growth response 1)
- EPHX2 (epoxide hydrolase 2)
- ERLIN1 (ER lipid raft associated 1)
- ERLIN2 (ER lipid raft associated 2)
- FANCD2OS (FANCD2 opposite strand)
- FGF1 (fibroblast growth factor 1)
- FGF19 (fibroblast growth factor 19)
- FGFR4 (fibroblast growth factor receptor 4)
- FMO5 (flavin containing dimethylaniline monoxygenase 5)
- FSHB (follicle stimulating hormone subunit beta)
- GAL (galanin and GMAP prepropeptide)
- GFI1 (growth factor independent 1 transcriptional repressor)
- GGCX (gamma-glutamyl carboxylase)
- GNAI1 (G protein subunit alpha i1)
- GNB3 (G protein subunit beta 3)
- GPR146 (G protein-coupled receptor 146)
- GPRC6A (G protein-coupled receptor class C group 6 member A)
- H6PD (hexose-6-phosphate dehydrogenase/glucose 1-dehydrogenase)
- IFNG (interferon gamma)
- IGFBP7 (insulin like growth factor binding protein 7)
- INSIG1 (insulin induced gene 1)
- KPNB1 (karyopherin subunit beta 1)
- LDLR (low density lipoprotein receptor)
- LDLRAP1 (low density lipoprotein receptor adaptor protein 1)
- LPCAT3 (lysophosphatidylcholine acyltransferase 3)
- MAPK1 (mitogen-activated protein kinase 1)
- MARCHF6 (membrane associated ring-CH-type finger 6)
- MBTPS1 (membrane bound transcription factor peptidase, site 1)
- MBTPS2 (membrane bound transcription factor peptidase, site 2)
- MC2R (melanocortin 2 receptor)
- MIR182 (microRNA 182)
- MIR185 (microRNA 185)
- MIR27A (microRNA 27a)
- MIR27B (microRNA 27b)
- MIR30C1 (microRNA 30c-1)
- MIR33A (microRNA 33a)
- MIR342 (microRNA 342)
- MIR548P (microRNA 548p)
- MIR96 (microRNA 96)
- MIR98 (microRNA 98)
- NFKB1 (nuclear factor kappa B subunit 1)
- NR0B1 (nuclear receptor subfamily 0 group B member 1)
- NR1D1 (nuclear receptor subfamily 1 group D member 1)
- NR1H4 (nuclear receptor subfamily 1 group H member 4)
- NR5A1 (nuclear receptor subfamily 5 group A member 1)
- NR5A2 (nuclear receptor subfamily 5 group A member 2)
- PAQR3 (progestin and adipoQ receptor family member 3)
- POMC (proopiomelanocortin)
- POR (cytochrome p450 oxidoreductase)
- PRKAA1 (protein kinase AMP-activated catalytic subunit alpha 1)
- PRKACA (protein kinase cAMP-activated catalytic subunit alpha)
- PROX1 (prospero homeobox 1)
- QKI (QKI, KH domain containing RNA binding)
- REST (RE1 silencing transcription factor)
- SCAP (SREBF chaperone)
- SCP2 (sterol carrier protein 2)
- SEC14L2 (SEC14 like lipid binding 2)
- SIRT1 (sirtuin 1)
- SNAI1 (snail family transcriptional repressor 1)
- SNAI2 (snail family transcriptional repressor 2)
- SREBF1 (sterol regulatory element binding transcription factor 1)
- SREBF2 (sterol regulatory element binding transcription factor 2)
- STAR (steroidogenic acute regulatory protein)
- STARD4 (StAR related lipid transfer domain containing 4)
- STUB1 (STIP1 homology and U-box containing protein 1)
- TNF (tumor necrosis factor)
- TSPO (translocator protein)
- TTC39B (tetratricopeptide repeat domain 39B)
- UGT1A1 (UDP glucuronosyltransferase family 1 member A1)
- UGT1A8 (UDP glucuronosyltransferase family 1 member A8)
- WNT4 (Wnt family member 4)
